GTEx eQTL 2025
Organism: Homo sapiens
Source: Harmonizome
Significance values for all gene-SNP pairs testing likelihood that SNP affects gene expression

SLC15A2 (chr3_121900445_T_C_b38; SNP on Chromosome 3 (Genotype Tissue Expression, rs9835875))
PRPSAP2 (chr17_18870323_T_C_b38; SNP on Chromosome 17 (Genotype Tissue Expression, rs34417974))
SLC20A2 (chr8_42570530_A_G_b38; SNP on Chromosome 8 (Genotype Tissue Expression, rs73633616))
GFOD1 (chr6_13529935_G_A_b38; SNP on Chromosome 6 (Genotype Tissue Expression, rs2841504))
FAT3 (chr11_92094320_C_T_b38; SNP on Chromosome 11 (Genotype Tissue Expression, rs11019799))
GALNS (chr16_88836372_A_G_b38; SNP on Chromosome 16 (Genotype Tissue Expression, rs12444543))
IREB2 (chr15_78489984_T_G_b38; SNP on Chromosome 15 (Genotype Tissue Expression, rs16969899))
GRK7 (chr3_141749359_T_C_b38; SNP on Chromosome 3 (Genotype Tissue Expression, rs7635763))
ADAT1 (chr16_75561020_T_C_b38; SNP on Chromosome 16 (Genotype Tissue Expression, rs964632))
ZNF34 (chr8_144785432_C_A_b38; SNP on Chromosome 8 (Genotype Tissue Expression, rs2958498))
CDIP1 (chr16_4537788_A_G_b38; SNP on Chromosome 16 (Genotype Tissue Expression, rs934929))
MYG1 (chr12_53297110_G_A_b38; SNP on Chromosome 12 (Genotype Tissue Expression, rs146050188))
CHEK2 (chr22_28704901_C_A_b38; SNP on Chromosome 22 (Genotype Tissue Expression, rs12167378))
NHEJ1 (chr2_219141450_A_G_b38; SNP on Chromosome 2 (Genotype Tissue Expression, rs6761113))
FTCD (chr21_46159137_T_C_b38; SNP on Chromosome 21 (Genotype Tissue Expression, rs73144711))
ZNF786 (chr7_149119630_A_T_b38; SNP on Chromosome 7 (Genotype Tissue Expression, rs10952797))
VILL (chr3_37996838_A_G_b38; SNP on Chromosome 3 (Genotype Tissue Expression, rs9829569))
PAPLN (chr14_73241639_C_T_b38; SNP on Chromosome 14 (Genotype Tissue Expression, rs2242604))
NDNF (chr4_121062658_C_G_b38; SNP on Chromosome 4 (Genotype Tissue Expression, rs13137605))
NCF2 (chr1_183594026_C_G_b38; SNP on Chromosome 1 (Genotype Tissue Expression, rs11579965))
ADGRE2 (chr19_14776447_T_G_b38; SNP on Chromosome 19 (Genotype Tissue Expression, rs2286361))
ANGEL1 (chr14_76821090_A_G_b38; SNP on Chromosome 14 (Genotype Tissue Expression, rs10136525))
TNFRSF10B (chr8_23100093_G_A_b38; SNP on Chromosome 8 (Genotype Tissue Expression, rs7009522))
NDST1 (chr5_150488763_G_A_b38; SNP on Chromosome 5 (Genotype Tissue Expression, rs12519827))
KGD4 (chr5_69172335_G_A_b38; SNP on Chromosome 5 (Genotype Tissue Expression, rs164789))
HDLBP (chr2_241260203_G_A_b38; SNP on Chromosome 2 (Genotype Tissue Expression, rs10933543))
RAD51C (chr17_58704107_T_C_b38; SNP on Chromosome 17 (Genotype Tissue Expression, rs62081315))
GALC (chr14_87993312_A_G_b38; SNP on Chromosome 14 (Genotype Tissue Expression, rs76999174))
PDHX (chr11_34912748_G_C_b38; SNP on Chromosome 11 (Genotype Tissue Expression, rs2986416))
SLC44A2 (chr19_10616561_C_T_b38; SNP on Chromosome 19 (Genotype Tissue Expression, rs8106542))
